# Turbinatine

Organism: Homo sapiens
Source: DSigDB
Evidence: ChEMBL activity

Targets (1):
- ACHE (acetylcholinesterase (Yt blood group))
